Organism: Homo sapiens
Source: TFLink, small- and large-scale evidence (part 4 of 4)

Targets, continued:
SLC17A5, SLC17A7, SLC18A1, SLC18A3, SLC18B1, SLC19A1, SLC19A2, SLC1A2, SLC1A4, SLC1A5, SLC1A6, SLC1A7, SLC20A1, SLC20A2, SLC22A11, SLC22A13, SLC22A15, SLC22A16, SLC22A2, SLC22A23, SLC22A24, SLC22A4, SLC22A5, SLC23A2, SLC23A3,
SLC24A1, SLC24A3, SLC24A4, SLC25A1, SLC25A10, SLC25A11, SLC25A12, SLC25A13, SLC25A14, SLC25A15, SLC25A16, SLC25A17, SLC25A18, SLC25A19, SLC25A20, SLC25A22, SLC25A23, SLC25A24, SLC25A25, SLC25A26, SLC25A27, SLC25A28, SLC25A29, SLC25A3, SLC25A30,
SLC25A32, SLC25A33, SLC25A35, SLC25A36, SLC25A37, SLC25A38, SLC25A39, SLC25A4, SLC25A40, SLC25A42, SLC25A44, SLC25A45, SLC25A46, SLC25A48, SLC25A51, SLC25A6, SLC26A1, SLC26A11, SLC26A2, SLC26A6, SLC26A8, SLC27A1, SLC27A2, SLC27A3, SLC27A4,
SLC27A5, SLC27A6, SLC29A1, SLC29A2, SLC29A3, SLC2A1, SLC2A11, SLC2A12, SLC2A3, SLC2A4, SLC2A5, SLC2A6, SLC2A8, SLC2A9, SLC30A1, SLC30A3, SLC30A6, SLC30A7, SLC30A9, SLC31A1, SLC31A2, SLC32A1, SLC33A1, SLC33A2, SLC35A1,
SLC35A2, SLC35A3, SLC35A4, SLC35A5, SLC35B1, SLC35B2, SLC35B4, SLC35C1, SLC35D1, SLC35D2, SLC35D3, SLC35E1, SLC35E2A, SLC35E2B, SLC35E3, SLC35E4, SLC35F2, SLC35F5, SLC35F6, SLC35G1, SLC35G2, SLC35H1, SLC36A1, SLC36A4, SLC37A1,
SLC37A2, SLC37A3, SLC38A1, SLC38A10, SLC38A12, SLC38A2, SLC38A3, SLC38A4, SLC38A6, SLC38A9, SLC39A10, SLC39A11, SLC39A13, SLC39A14, SLC39A3, SLC39A4, SLC39A6, SLC39A7, SLC39A8, SLC39A9, SLC3A2, SLC40A1, SLC41A2, SLC41A3, SLC43A1,
SLC43A2, SLC43A3, SLC44A1, SLC44A3, SLC45A1, SLC45A4, SLC46A1, SLC46A3, SLC47A1, SLC48A1, SLC49A3, SLC49A4, SLC4A10, SLC4A11, SLC4A1AP, SLC4A2, SLC4A4, SLC4A5, SLC4A7, SLC4A8, SLC50A1, SLC51B, SLC5A1, SLC5A10, SLC5A2,
SLC5A3, SLC5A5, SLC5A6, SLC5A9, SLC60A1, SLC60A2, SLC66A1, SLC66A1LP, SLC66A2, SLC66A3, SLC67A1, SLC67A2, SLC68A1, SLC6A12, SLC6A13, SLC6A16, SLC6A20, SLC6A4, SLC6A5, SLC6A6, SLC6A8, SLC71A1, SLC71A2, SLC71A3P, SLC75A1,
SLC7A1, SLC7A11, SLC7A2, SLC7A5, SLC7A6, SLC7A6OS, SLC7A7, SLC7A8, SLC8A1, SLC8A2, SLC8B1, SLC9A1, SLC9A3, SLC9A5, SLC9A6, SLC9A7, SLC9A8, SLC9A9, SLC9B1, SLC9B2, SLC9C1, SLC9D1, SLCO1A2, SLCO2A1, SLCO2B1,
SLCO3A1, SLCO4C1, SLCO5A1, SLF2, SLFN11, SLFN12, SLFN12L, SLFN13, SLFN5, SLIRP, SLIRP-OT1, SLIT1, SLIT2, SLITRK5, SLK, SLMAP, SLTM, SLU7, SLX4, SLX4IP, SLX9, SMAD1, SMAD2, SMAD3, SMAD4,
SMAD5, SMAD6, SMAD7, SMAD9, SMAGP, SMAP1, SMAP2, SMARCA2, SMARCA4, SMARCA5, SMARCAD1, SMARCAL1, SMARCB1, SMARCC1, SMARCC2, SMARCD1, SMARCD2, SMARCE1, SMC1A, SMC1B, SMC2, SMC3, SMC4, SMC5, SMC6,
SMCHD1, SMCO4, SMCR8, SMDT1, SMG1, SMG5, SMG6, SMG7, SMG9, SMIM1, SMIM10, SMIM10L1, SMIM10L2A, SMIM10L2B, SMIM12, SMIM13, SMIM14, SMIM15, SMIM19, SMIM20, SMIM24, SMIM26, SMIM29, SMIM30, SMIM35,
SMIM43, SMIM5, SMIM7, SMIM8, SMNDC1, SMO, SMPD1, SMPD2, SMPD3, SMPD4, SMPDL3A, SMS, SMTN, SMU1, SMURF2, SMYD3, SMYD4, SMYD5, SNAI1, SNAI2, SNAI3, SNAP23, SNAP25, SNAP29, SNAP47,
SNAP91, SNAPC1, SNAPC3, SNAPC4, SNAPC5, SNAPIN, SNCA, SNCAIP, SNCG, SND1, SNED1, SNF8, SNIP1, SNN, SNORC, SNRK, SNRNP200, SNRNP25, SNRNP35, SNRNP40, SNRNP48, SNRNP70, SNRPA, SNRPA1, SNRPB,
SNRPB2, SNRPC, SNRPD1, SNRPD2, SNRPD3, SNRPE, SNRPF, SNRPG, SNRPN, SNTB1, SNTB2, SNTG2, SNU13, SNUPN, SNURF, SNW1, SNX1, SNX10, SNX11, SNX12, SNX13, SNX14, SNX15, SNX16, SNX17,
SNX18, SNX19, SNX20, SNX21, SNX22, SNX24, SNX25, SNX27, SNX29, SNX3, SNX30, SNX33, SNX4, SNX5, SNX6, SNX7, SNX8, SNX9, SOAT1, SOBP, SOCS2, SOCS3, SOCS4, SOCS5, SOCS6,
SOD1, SOD2, SOHLH2, SORBS1, SORBS3, SORL1, SORT1, SOS1, SOS2, SOST, SOWAHD, SOX10, SOX12, SOX13, SOX18, SOX6, SOX7, SOX8, SP1, SP100, SP110, SP140, SP140L, SP2, SP3,
SP4, SP7, SPA17, SPACA1, SPACA3, SPACA5, SPACA6, SPAG1, SPAG16, SPAG17, SPAG4, SPAG5, SPAG7, SPAG8, SPAG9, SPARC, SPARCL1, SPART, SPAST, SPATA1, SPATA13, SPATA17, SPATA2, SPATA20, SPATA24,
SPATA31G1, SPATA33, SPATA4, SPATA6, SPATA7, SPATC1, SPATC1L, SPATS2, SPATS2L, SPC24, SPC25, SPCS1, SPCS2, SPCS3, SPDL1, SPDYA, SPDYC, SPECC1, SPECC1L, SPEF1, SPEF2, SPEG, SPEM1, SPEN, SPG11,
SPG21, SPG7, SPHK1, SPHK2, SPI1, SPICE1, SPIDR, SPIN1, SPIN2B, SPIN3, SPIN4, SPINDOC, SPINK2, SPINK4, SPINK7, SPINT1, SPINT2, SPIRE1, SPIRE2, SPMIP3, SPMIP4, SPMIP8, SPN, SPNS1, SPNS2,
SPNS3, SPO11, SPOCD1, SPOCK1, SPOCK2, SPOCK3, SPON2, SPOP, SPOPL, SPOUT1, SPP1, SPPL2A, SPPL2B, SPR, SPRED1, SPRED2, SPRING, SPRR2D, SPRR2G, SPRY1, SPRY2, SPRY4, SPRYD3, SPRYD4, SPSB2,
SPSB4, SPTAN1, SPTB, SPTBN1, SPTBN4, SPTBN5, SPTLC1, SPTLC2, SPX, SQLE, SQOR, SQSTM1, SRA1, SRBD1, SRC, SRCAP, SRCIN1, SRD5A1, SRD5A3, SREBF1, SREBF2, SREK1, SREK1IP1, SRF, SRFBP1,
SRGAP1, SRGAP2, SRGAP3, SRGN, SRI, SRM, SRP19, SRP54, SRP68, SRP9, SRPK1, SRPK2, SRPK3, SRPRA, SRPRB, SRPX2, SRR, SRRD, SRRM1, SRRM2, SRRM3, SRRM5, SRRT, SRSF1, SRSF10,
SRSF11, SRSF2, SRSF3, SRSF4, SRSF5, SRSF6, SRSF7, SRSF9, SRXN1, SS18, SS18L1, SS18L2, SSB, SSBP1, SSBP2, SSBP3, SSBP4, SSC5D, SSH1, SSH2, SSH3, SSNA1, SSPN, SSPOP, SSR1,
SSR2, SSR3, SSRP1, SSTR2, SSTR5, SSU72, SSX2IP, ST13, ST20, ST3GAL1, ST3GAL2, ST3GAL3, ST3GAL4, ST3GAL5, ST3GAL6, ST6GAL1, ST6GAL2, ST6GALNAC2, ST6GALNAC3, ST6GALNAC5, ST6GALNAC6, ST7, ST7L, ST8SIA1, ST8SIA5,
ST8SIA6, STAB1, STAC2, STAG1, STAG2, STAG3, STAM, STAM2, STAMBP, STAMBPL1, STAP1, STAP2, STARD10, STARD13, STARD3, STARD3NL, STARD4, STARD5, STARD6, STARD7, STARD9, STAT1, STAT2, STAT3, STAT4,
STAT5A, STAT5B, STAT6, STAU1, STAU2, STBD1, STC1, STC2, STEAP1, STEAP1B, STEAP2, STEAP3, STEAP4, STEEP1, STIL, STIM1, STIM2, STIMATE, STIMATE-MUSTN1, STING1, STIP1, STK10, STK11, STK11IP, STK16,
STK17A, STK17B, STK24, STK25, STK3, STK31, STK32B, STK32C, STK33, STK35, STK36, STK38, STK38L, STK4, STK40, STKLD1, STMN1, STMN3, STMND1, STMP1, STN1, STOM, STOML1, STOML2, STON2,
STOX1, STOX2, STPG1, STPG2, STRA6, STRADA, STRADB, STRAP, STRBP, STRIP1, STRIP2, STRN, STRN3, STRN4, STT3A, STT3B, STUB1, STUM, STX10, STX11, STX12, STX16, STX16-NPEPL1, STX18, STX1A,
STX1B, STX2, STX3, STX4, STX5, STX6, STX7, STXBP1, STXBP2, STXBP3, STXBP4, STXBP5, STXBP6, STYK1, STYX, STYXL1, STYXL2, SUB1, SUCLA2, SUCLG1, SUCLG2, SUCO, SUDS3, SUFU, SUGCT,
SUGP1, SUGP2, SUGT1, SULF1, SULF2, SULT1A1, SULT1A2, SULT1C4, SULT4A1, SULT6B1, SUMF1, SUMF2, SUMO1, SUMO2, SUN1, SUN2, SUN3, SUOX, SUPT16H, SUPT20H, SUPT4H1, SUPT5H, SUPT7L, SUPV3L1, SURF1,
SURF2, SURF4, SUSD1, SUSD3, SUSD4, SUSD6, SUV39H2, SV2B, SV2C, SVBP, SVEP1, SVIL, SVIP, SVOP, SVOPL, SWAP70, SWI5, SWT1, SYAP1, SYBU, SYCE1L, SYCE2, SYCE3, SYCP2, SYCP2L,
SYDE2, SYF2, SYK, SYMPK, SYN1, SYN3, SYNC, SYNCRIP, SYNDIG1L, SYNE1, SYNE2, SYNE3, SYNGAP1, SYNGR4, SYNJ1, SYNJ2, SYNJ2BP, SYNJ2BP-COX16, SYNM, SYNPO, SYNPO2, SYNPO2L, SYNRG, SYP, SYPL1,
SYPL2, SYS1, SYS1-DBNDD2, SYT11, SYT14, SYT17, SYT3, SYT5, SYT6, SYT7, SYT8, SYTL1, SYTL2, SYTL3, SYVN1, SZRD1, SZT2, TAAR5, TAB1, TAB2, TACC1, TACC2, TACC3, TACO1, TACR1,
TACR2, TADA1, TADA2B, TADA3, TAF1, TAF10, TAF11, TAF12, TAF13, TAF15, TAF1A, TAF1B, TAF1C, TAF1D, TAF2, TAF3, TAF4, TAF4B, TAF5, TAF5L, TAF6, TAF7, TAF8, TAF9, TAFA1,
TAFA2, TAGAP, TAGLN, TAGLN2, TAL1, TAL2, TALDO1, TAMALIN, TANC1, TANC2, TANGO2, TANK, TAOK1, TAOK2, TAOK3, TAP1, TAP2, TAPBP, TAPBPL, TAPT1, TARBP1, TARBP2, TARDBP, TARS1, TARS2,
TARS3, TAS1R1, TAS1R3, TAS2R1, TAS2R14, TASL, TASOR, TASP1, TATDN1, TATDN2, TATDN3, TBATA, TBC1D1, TBC1D10A, TBC1D10B, TBC1D10C, TBC1D12, TBC1D13, TBC1D14, TBC1D15, TBC1D16, TBC1D17, TBC1D19, TBC1D2, TBC1D22A,
TBC1D22B, TBC1D23, TBC1D24, TBC1D25, TBC1D2B, TBC1D30, TBC1D31, TBC1D32, TBC1D4, TBC1D5, TBC1D7, TBC1D8, TBC1D8B, TBC1D9, TBC1D9B, TBCB, TBCC, TBCCD1, TBCD, TBCE, TBCEL, TBK1, TBKBP1, TBL1X, TBL1XR1,
TBL2, TBL3, TBP, TBPL1, TBR1, TBX15, TBX19, TBX2, TBX20, TBX21, TBX3, TBX4, TBX6, TCAF1, TCAIM, TCEA1, TCEA2, TCEA3, TCEAL8, TCEAL9, TCEANC, TCEANC2, TCERG1, TCF12, TCF24,
TCF25, TCF3, TCF4, TCF7, TCF7L1, TCF7L2, TCFL5, TCHP, TCIM, TCIRG1, TCN1, TCN2, TCOF1, TCP1, TCP11, TCP11L1, TCP11L2, TCTA, TCTN1, TCTN3, TDG, TDH, TDP1, TDP2, TDRD10,
TDRD15, TDRD3, TDRD7, TDRKH, TEAD1, TEAD3, TEAD4, TEC, TECPR1, TECPR2, TECR, TECTA, TECTB, TEDC1, TEF, TEFM, TEKT3, TEKT4, TEKTIP1, TELO2, TENM2, TENM3, TENT2, TENT4A, TENT4B,
TENT5A, TENT5C, TEP1, TEPSIN, TERF1, TERF2, TERF2IP, TERT, TES, TESK1, TESK2, TESMIN, TESPA1, TET2, TET3, TEX10, TEX14, TEX19, TEX2, TEX22, TEX261, TEX264, TEX30, TEX38, TEX48,
TEX55, TEX9, TFAM, TFAP4, TFB1M, TFB2M, TFCP2, TFDP1, TFDP2, TFE3, TFEB, TFEC, TFG, TFIP11, TFPI, TFPT, TFR2, TFRC, TG, TGDS, TGFA, TGFB1, TGFB1I1, TGFB2, TGFBI,
TGFBR1, TGFBR2, TGFBR3, TGFBR3L, TGIF1, TGIF2, TGM2, TGM5, TGOLN2, TGS1, THADA, THAP1, THAP10, THAP12, THAP2, THAP3, THAP4, THAP5, THAP7, THAP8, THAP9, THBD, THBS1, THBS3, THBS4,
THEM4, THEM5, THEM6, THNSL1, THOC1, THOC2, THOC3, THOC5, THOC6, THOC7, THOP1, THRA, THRAP3, THRB, THRSP, THSD1, THSD4, THSD7A, THSD8, THTPA, THUMPD1, THUMPD2, THUMPD3, THYN1, TIA1,
TIAL1, TIAM2, TICAM1, TICAM2, TIE1, TIFA, TIGAR, TIGD1, TIGD2, TIGD3, TIGD4, TIGD5, TIGD6, TIGD7, TIMCC, TIMELESS, TIMM10, TIMM10B, TIMM13, TIMM17A, TIMM21, TIMM22, TIMM29, TIMM44, TIMM8B,
TIMM9, TIMMDC1, TIMP1, TIMP2, TIMP3, TINCR, TINF2, TIPARP, TIPE1, TIPE3, TIPIN, TIPRL, TIRAP, TJAP1, TJP1, TJP2, TJP3, TK2, TKFC, TKT, TLCD1, TLCD2, TLCD3A, TLCD3B, TLCD4,
TLCD4-RWDD3, TLDC2, TLE1, TLE2, TLE3, TLE4, TLE5, TLE6, TLE7, TLK1, TLK2, TLL2, TLN1, TLN2, TLNRD1, TLR1, TLR4, TLR6, TM2D1, TM2D2, TM2D3, TM4SF1, TM4SF4, TM4SF5, TM6SF1,
TM7SF2, TM7SF3, TM9SF1, TM9SF2, TM9SF3, TM9SF4, TMA16, TMA7, TMBIM1, TMBIM4, TMBIM6, TMC2, TMC4, TMC6, TMC7, TMC8, TMCC1, TMCC2, TMCC3, TMCO1, TMCO4, TMCO5A, TMCO6, TMED1, TMED10,
TMED2, TMED4, TMED5, TMED6, TMED7, TMED9, TMEFF1, TMEFF2, TMEM101, TMEM102, TMEM105, TMEM106A, TMEM106B, TMEM106C, TMEM107, TMEM109, TMEM115, TMEM116, TMEM117, TMEM120A, TMEM120B, TMEM121, TMEM121B, TMEM123, TMEM126A,
TMEM126B, TMEM127, TMEM128, TMEM129, TMEM130, TMEM131, TMEM131L, TMEM132A, TMEM132C, TMEM132D, TMEM132E, TMEM134, TMEM135, TMEM138, TMEM140, TMEM141, TMEM143, TMEM144, TMEM145, TMEM147, TMEM14A, TMEM14B, TMEM14C, TMEM150A, TMEM150B,
TMEM150C, TMEM154, TMEM156, TMEM160, TMEM161A, TMEM161B, TMEM164, TMEM165, TMEM167A, TMEM167B, TMEM168, TMEM169, TMEM170A, TMEM170B, TMEM171, TMEM175, TMEM177, TMEM178A, TMEM178B, TMEM179, TMEM179B, TMEM18, TMEM181, TMEM182, TMEM183A,
TMEM184A, TMEM184B, TMEM184C, TMEM185A, TMEM185B, TMEM186, TMEM187, TMEM192, TMEM198, TMEM200A, TMEM200B, TMEM201, TMEM203, TMEM204, TMEM205, TMEM208, TMEM209, TMEM214, TMEM216, TMEM217, TMEM218, TMEM219, TMEM221, TMEM222, TMEM223,
TMEM225B, TMEM229B, TMEM230, TMEM231, TMEM232, TMEM234, TMEM235, TMEM237, TMEM238, TMEM239, TMEM242, TMEM243, TMEM244, TMEM245, TMEM248, TMEM25, TMEM250, TMEM254, TMEM255B, TMEM256, TMEM256-PLSCR3, TMEM258, TMEM259, TMEM26, TMEM260,
TMEM263, TMEM266, TMEM267, TMEM268, TMEM272, TMEM273, TMEM33, TMEM37, TMEM38A, TMEM38B, TMEM39A, TMEM39B, TMEM41A, TMEM41B, TMEM42, TMEM43, TMEM44, TMEM45A, TMEM45B, TMEM47, TMEM50A, TMEM50B, TMEM51, TMEM52, TMEM52B,
TMEM53, TMEM54, TMEM59, TMEM59L, TMEM60, TMEM61, TMEM62, TMEM63A, TMEM63B, TMEM63C, TMEM64, TMEM65, TMEM67, TMEM68, TMEM69, TMEM70, TMEM71, TMEM79, TMEM80, TMEM87A, TMEM87B, TMEM9, TMEM91, TMEM92, TMEM94,
TMEM97, TMF1, TMIE, TMIGD2, TMIGD3, TMOD1, TMOD2, TMPO, TMPRSS4, TMPRSS7, TMSB10, TMSB4X, TMT1A, TMTC1, TMTC2, TMTC3, TMTC4, TMUB2, TMX1, TMX2, TMX3, TMX4, TNC, TNF, TNFAIP1,
TNFAIP2, TNFAIP3, TNFAIP6, TNFAIP8, TNFRSF10A, TNFRSF10B, TNFRSF10C, TNFRSF10D, TNFRSF11A, TNFRSF11B, TNFRSF12A, TNFRSF14, TNFRSF17, TNFRSF18, TNFRSF19, TNFRSF21, TNFRSF4, TNFRSF6B, TNFRSF8, TNFSF10, TNFSF11, TNFSF12, TNFSF13, TNFSF13B, TNFSF14,
TNFSF15, TNFSF4, TNFSF8, TNFSF9, TNIK, TNIP1, TNIP2, TNIP3, TNK2, TNKS, TNKS2, TNNC2, TNNI2, TNNI3K, TNPO1, TNPO2, TNR, TNRC18, TNRC6A, TNRC6B, TNRC6C, TNS1, TNS2, TNS3, TNS4,
TOB1, TOB2, TOE1, TOGARAM1, TOLLIP, TOM1, TOM1L1, TOM1L2, TOMM20, TOMM20L, TOMM22, TOMM40, TOMM40L, TOMM5, TOMM6, TOMM7, TOMM70, TONSL, TOP1, TOP1MT, TOP2A, TOP2B, TOP3A, TOP3B, TOP6BL,
TOPBP1, TOPORS, TOR1A, TOR1AIP1, TOR1AIP2, TOR1B, TOR2A, TOR3A, TOR4A, TOX, TP53, TP53BP1, TP53BP2, TP53I11, TP53I13, TP53I3, TP53INP1, TP53INP2, TP63, TP73, TPBG, TPCN1, TPD52L1, TPD52L2, TPD52L3,
TPGS1, TPGS2, TPH2, TPI1, TPK1, TPM1, TPM2, TPM3, TPM4, TPMT, TPO, TPP2, TPPP, TPPP2, TPPP3, TPR, TPRA1, TPRG1, TPRG1L, TPRKB, TPRN, TPSG1, TPST1, TPST2, TPT1,
TPX2, TRA2A, TRA2B, TRABD, TRABD2A, TRABD2B, TRAC, TRADD, TRAF1, TRAF2, TRAF3, TRAF3IP2, TRAF3IP3, TRAF4, TRAF5, TRAF6, TRAF7, TRAFD1, TRAIP, TRAJ10, TRAJ11, TRAJ12, TRAJ16, TRAJ20, TRAJ21,
TRAJ22, TRAJ23, TRAJ27, TRAJ29, TRAJ30, TRAJ31, TRAJ35, TRAJ53, TRAJ54, TRAJ6, TRAJ7, TRAJ9, TRAK1, TRAK2, TRAM1, TRAM2, TRANK1, TRAP1, TRAPPC1, TRAPPC10, TRAPPC11, TRAPPC12, TRAPPC13, TRAPPC14, TRAPPC2,
TRAPPC2B, TRAPPC2L, TRAPPC3, TRAPPC4, TRAPPC5, TRAPPC6A, TRAPPC6B, TRAPPC8, TRAPPC9, TRAV13-1, TRAV14DV4, TRAV24, TRAV26-1, TRAV36DV7, TRAV38-2DV8, TRBJ2-5, TRBJ2-6, TRBJ2-7, TRBV10-3, TRBV11-3, TRBV27, TRBV30, TRDMT1, TREML2, TRERF1,
TREX1, TREX2, TRGV11, TRGV9, TRH, TRHDE, TRIAP1, TRIB1, TRIB2, TRIB3, TRIM11, TRIM13, TRIM14, TRIM15, TRIM2, TRIM22, TRIM23, TRIM24, TRIM26, TRIM27, TRIM28, TRIM29, TRIM3, TRIM32, TRIM33,
TRIM35, TRIM36, TRIM37, TRIM38, TRIM39, TRIM4, TRIM40, TRIM41, TRIM44, TRIM45, TRIM46, TRIM47, TRIM52, TRIM56, TRIM58, TRIM59, TRIM60, TRIM61, TRIM65, TRIM66, TRIM67, TRIM68, TRIM69, TRIM7, TRIM71,
TRIM8, TRIM9, TRIO, TRIOBP, TRIP10, TRIP11, TRIP12, TRIP13, TRIP4, TRIP6, TRIQK, TRIR, TRIT1, TRMO, TRMT1, TRMT10A, TRMT10B, TRMT10C, TRMT11, TRMT112, TRMT13, TRMT1L, TRMT2A, TRMT2B, TRMT44,
TRMT5, TRMT6, TRMT61A, TRMT61B, TRMT9B, TRMU, TRNAU1AP, TRNP1, TRNT1, TROAP, TRPA1, TRPC1, TRPC4, TRPC4AP, TRPC6, TRPM1, TRPM3, TRPM4, TRPM7, TRPM8, TRPT1, TRPV2, TRPV3, TRPV4, TRUB1,
TRUB2, TSACC, TSC1, TSC2, TSC22D1, TSC22D2, TSC22D3, TSC22D4, TSEN15, TSEN2, TSEN34, TSEN54, TSFM, TSG101, TSGA10, TSHR, TSHZ1, TSHZ2, TSKU, TSLIG1, TSLIG2, TSLIG3A, TSLIG3B, TSLIG3C, TSLP,
TSN, TSNARE1, TSNAX, TSNAX-DISC1, TSNAXIP1, TSPAN10, TSPAN11, TSPAN14, TSPAN15, TSPAN16, TSPAN17, TSPAN18, TSPAN3, TSPAN31, TSPAN32, TSPAN33, TSPAN4, TSPAN5, TSPAN9, TSPEAR, TSPO, TSPOAP1, TSPYL1, TSPYL2, TSPYL4,
TSR1, TSR2, TSR3, TSSC4, TSSK6, TST, TSTD1, TSTD2, TSTD3P, TTBK1, TTBK2, TTC1, TTC12, TTC13, TTC14, TTC16, TTC17, TTC19, TTC21A, TTC21B, TTC23, TTC24, TTC27, TTC28, TTC3,
TTC31, TTC32, TTC33, TTC34, TTC38, TTC39A, TTC39B, TTC39C, TTC4, TTC5, TTC6, TTC7A, TTC7B, TTC8, TTC9, TTC9C, TTF1, TTF2, TTI1, TTI2, TTL, TTLL1, TTLL10, TTLL11, TTLL12,
TTLL13, TTLL3, TTLL4, TTLL5, TTLL6, TTLL9, TTN, TTPA, TTPAL, TTR, TTYH1, TTYH2, TTYH3, TUB, TUBA1A, TUBA1B, TUBA1C, TUBA4A, TUBA4B, TUBA8, TUBB, TUBB2A, TUBB2B, TUBB3, TUBB4A,
TUBB4B, TUBB6, TUBD1, TUBE1, TUBG1, TUBG2, TUBGCP2, TUBGCP3, TUBGCP4, TUBGCP5, TUBGCP6, TUFM, TULP2, TULP3, TULP4, TUNAR, TUSC2, TUT1, TUT4, TUT7, TVP23B, TVP23C, TWF1, TWF2, TWIST1,
TWIST2, TWNK, TWSG1, TXLNA, TXLNB, TXLNG, TXN, TXN2, TXNDC11, TXNDC12, TXNDC15, TXNDC16, TXNDC17, TXNDC5, TXNDC8, TXNDC9, TXNIP, TXNL1, TXNL4A, TXNRD1, TXNRD2, TXNRD3, TYK2, TYMS, TYRO3,
TYROBP, TYRP1, TYSND1, TYW1, TYW2, TYW3, TYW5, TZMP1, U2AF1L4, U2AF2, U2SURP, UACA, UAP1, UAP1L1, UBA1, UBA2, UBA52, UBA6, UBA7, UBAC1, UBAC2, UBALD1, UBALD2, UBAP1, UBAP2,
UBAP2L, UBASH3A, UBASH3B, UBC, UBE2A, UBE2B, UBE2D1, UBE2D2, UBE2D3, UBE2D4, UBE2E1, UBE2E2, UBE2E3, UBE2F, UBE2F-SCLY, UBE2G1, UBE2H, UBE2I, UBE2J1, UBE2J2, UBE2K, UBE2L3, UBE2L5, UBE2L6, UBE2N,
UBE2O, UBE2Q1, UBE2Q2, UBE2Q2P16, UBE2R2, UBE2S, UBE2T, UBE2V2, UBE2W, UBE2Z, UBE3A, UBE3B, UBE3C, UBE3D, UBE4A, UBE4B, UBFD1, UBIAD1, UBL3, UBL4A, UBL5, UBL7, UBLCP1, UBN1, UBN2,
UBOX5, UBP1, UBQLN1, UBQLN4, UBR1, UBR2, UBR3, UBR4, UBR5, UBR7, UBTD1, UBTD2, UBTF, UBXN1, UBXN10, UBXN2A, UBXN2B, UBXN4, UBXN6, UBXN7, UCHL3, UCHL5, UCK1, UCKL1, UCN2,
UCP1, UCP2, UEVLD, UFC1, UFD1, UFL1, UFM1, UFSP1, UFSP2, UGCG, UGDH, UGGT1, UGGT2, UGP2, UGT1A10, UGT1A8, UHMK1, UHRF1, UHRF2, UIMC1, ULBP1, ULBP2, ULBP3, ULK1, ULK2,
ULK3, ULK4, UMAD1, UMODL1, UMPS, UNC119, UNC119B, UNC13D, UNC45A, UNC45B, UNC50, UNC5B, UNC5D, UNC80, UNC93B1, UNK, UNKL, UPB1, UPF1, UPF2, UPF3A, UPF3B, UPK3B, UPP1, UPP2,
UPRT, UQCC1, UQCC2, UQCC3, UQCC4, UQCC5, UQCC6, UQCR10, UQCR11, UQCRB, UQCRC1, UQCRC2, UQCRH, UQCRQ, URB1, URB2, URGCP, URGCP-MRPS24, URI1, URM1, UROD, UROS, USB1, USE1, USF1,
USF2, USF3, USH1G, USHBP1, USO1, USP1, USP10, USP11, USP12, USP13, USP14, USP15, USP16, USP19, USP2, USP20, USP21, USP22, USP24, USP25, USP27X, USP28, USP3, USP30, USP31,
USP32, USP33, USP34, USP35, USP36, USP37, USP38, USP39, USP4, USP40, USP41P, USP42, USP43, USP44, USP45, USP46, USP47, USP48, USP49, USP5, USP50, USP51, USP53, USP54, USP6NL,
USP7, USP8, USP9X, USPL1, UST, UTP14A, UTP18, UTP20, UTP23, UTP25, UTP3, UTP4, UTP6, UTRN, UTS2B, UVRAG, UVSSA, UXS1, VAC14, VAMP1, VAMP2, VAMP7, VAMP8, VANGL1, VANGL2,
VAPA, VAPB, VARS1, VARS2, VASH1, VASH2, VASN, VASP, VAT1, VAT1L, VAV1, VAV2, VAV3, VCAM1, VCAN, VCF1, VCF2, VCP, VCPIP1, VCPKMT, VDAC1, VDAC2, VDAC3, VDR, VEGFA,
VEGFB, VEGFC, VEPH1, VEZF1, VEZT, VGF, VGLL3, VGLL4, VHL, VHLL, VIL1, VILL, VIM, VIP, VIPAS39, VIPR1, VIRMA, VKORC1, VKORC1L1, VLDLR, VMA12, VMA22, VMAC, VMO1, VMP1,
VNN2, VNN3P, VOPP1, VPREB1, VPS11, VPS13A, VPS13B, VPS13C, VPS13D, VPS18, VPS25, VPS26A, VPS26B, VPS26C, VPS28, VPS29, VPS33A, VPS33B, VPS35, VPS35L, VPS36, VPS37A, VPS37B, VPS37C, VPS37D,
VPS39, VPS41, VPS45, VPS4A, VPS4B, VPS50, VPS51, VPS52, VPS53, VPS54, VPS8, VPS9D1, VRK1, VRK2, VRK3, VRTN, VSIG10, VSIG10L, VSIG8, VSIR, VSNL1, VSTM2A, VSTM2L, VSTM5, VTA1,
VTI1A, VTI1B, VWA1, VWA3A, VWA3B, VWA5A, VWA5B2, VWA7, VWA8, VWCE, VXN, WAC, WAPL, WARS1, WAS, WASF1, WASF2, WASHC2A, WASHC2C, WASHC3, WASHC4, WASHC5, WASL, WBP1, WBP11,
WBP1L, WBP2, WBP4, WDCP, WDFY1, WDFY2, WDFY3, WDFY4, WDHD1, WDPCP, WDR1, WDR11, WDR12, WDR17, WDR18, WDR19, WDR20, WDR24, WDR25, WDR26, WDR27, WDR31, WDR33, WDR35, WDR37,
WDR38, WDR4, WDR41, WDR43, WDR45, WDR45B, WDR47, WDR48, WDR49, WDR5, WDR53, WDR54, WDR55, WDR59, WDR5B, WDR6, WDR62, WDR64, WDR7, WDR70, WDR73, WDR74, WDR75, WDR76, WDR77,
WDR81, WDR82, WDR83, WDR83OS, WDR86, WDR87, WDR89, WDR90, WDR91, WDSUB1, WDTC1, WEE1, WFDC1, WFDC2, WFDC3, WHR1, WHRN, WIF1, WIPF1, WIPF2, WIPF3, WIPI1, WIPI2, WIZ, WNK1,
WNK2, WNK4, WNT1, WNT10A, WNT10B, WNT16, WNT2, WNT2B, WNT3, WNT4, WNT5B, WNT7A, WNT7B, WNT9B, WRAP53, WRAP73, WRN, WRNIP1, WSB1, WSB2, WSCD1, WT1, WTAP, WTIP, WWC2,
WWC3, WWOX, WWP1, WWP2, WWTR1, XAB2, XBP1, XDH, XG, XIRP2, XKR4, XKR5, XKR6, XKRX, XPA, XPC, XPNPEP1, XPNPEP3, XPO1, XPO4, XPO5, XPO6, XPO7, XPOT, XPR1,
XRCC1, XRCC2, XRCC3, XRCC5, XRCC6, XRN1, XRN2, XRRA1, XTBD1, XXYLT1, XYLB, XYLT1, XYLT2, YAE1, YAF2, YAP1, YARS1, YARS2, YBEY, YBX1, YBX2, YBX3, YDJC, YEATS2, YEATS4,
YES1, YIF1A, YIF1B, YIPF1, YIPF2, YIPF3, YIPF4, YIPF7, YJU2, YJU2B, YKT6, YLPM1, YME1L1, YOD1, YPEL1, YPEL2, YPEL3, YPEL4, YPEL5, YRDC, YTHDC1, YTHDC2, YTHDF1, YTHDF2, YTHDF3,
YWHAB, YWHAE, YWHAG, YWHAH, YWHAQ, YWHAZ, YY1, YY1AP1, ZAR1L, ZBBX, ZBED1, ZBED10P, ZBED11, ZBED3, ZBED4, ZBED5, ZBED6, ZBED8, ZBED8L, ZBP1, ZBTB1, ZBTB10, ZBTB11, ZBTB12, ZBTB14,
ZBTB16, ZBTB17, ZBTB18, ZBTB2, ZBTB20, ZBTB21, ZBTB24, ZBTB25, ZBTB26, ZBTB3, ZBTB32, ZBTB33, ZBTB34, ZBTB35, ZBTB37, ZBTB38, ZBTB4, ZBTB40, ZBTB41, ZBTB43, ZBTB44, ZBTB45, ZBTB47, ZBTB49, ZBTB5,
ZBTB6, ZBTB7A, ZBTB7B, ZBTB7C, ZBTB9, ZC2HC1A, ZC2HC1B, ZC2HC1C, ZC3H10, ZC3H11A, ZC3H11D, ZC3H12A, ZC3H12B, ZC3H12C, ZC3H12D, ZC3H14, ZC3H15, ZC3H18, ZC3H4, ZC3H6, ZC3H7A, ZC3H7B, ZC3HAV1, ZC3HAV1L, ZC3HC1,
ZC4H2, ZCCHC12, ZCCHC14, ZCCHC17, ZCCHC2, ZCCHC24, ZCCHC4, ZCCHC7, ZCCHC8, ZCCHC9, ZCRB1, ZCWPW1, ZCWPW2, ZDHHC1, ZDHHC12, ZDHHC13, ZDHHC14, ZDHHC16, ZDHHC17, ZDHHC18, ZDHHC2, ZDHHC20, ZDHHC21, ZDHHC22, ZDHHC23,
ZDHHC24, ZDHHC3, ZDHHC4, ZDHHC5, ZDHHC6, ZDHHC7, ZDHHC8, ZDHHC9, ZEB1, ZEB2, ZER1, ZFAND1, ZFAND2A, ZFAND2B, ZFAND3, ZFAND4, ZFAND5, ZFAND6, ZFAT, ZFC3H1, ZFHX2, ZFP1, ZFP14, ZFP2, ZFP28,
ZFP3, ZFP30, ZFP36L1, ZFP36L2, ZFP37, ZFP41, ZFP62, ZFP64, ZFP69, ZFP69B, ZFP90, ZFP91, ZFP91-CNTF, ZFPL1, ZFPM1, ZFPM2, ZFR, ZFTA, ZFTRAF1, ZFX, ZFYVE1, ZFYVE16, ZFYVE19, ZFYVE21, ZFYVE26,
ZFYVE27, ZFYVE28, ZFYVE9, ZGLP1, ZGPAT, ZGRF1, ZHX1, ZHX1-C8orf76, ZHX2, ZHX3, ZIC1, ZIC2, ZIC4, ZIK1, ZKSCAN1, ZKSCAN2, ZKSCAN3, ZKSCAN4, ZKSCAN5, ZKSCAN7, ZKSCAN8, ZMAT1, ZMAT3, ZMAT4, ZMAT5,
ZMIZ1, ZMIZ2, ZMPSTE24, ZMYM2, ZMYM3, ZMYM4, ZMYM5, ZMYM6, ZMYND10, ZMYND11, ZMYND12, ZMYND15, ZMYND19, ZNF10, ZNF101, ZNF106, ZNF107, ZNF114, ZNF12, ZNF121, ZNF124, ZNF132, ZNF133, ZNF134, ZNF138,
ZNF14, ZNF141, ZNF142, ZNF143, ZNF146, ZNF148, ZNF155, ZNF16, ZNF160, ZNF165, ZNF169, ZNF17, ZNF174, ZNF175, ZNF177, ZNF18, ZNF180, ZNF181, ZNF182, ZNF184, ZNF189, ZNF19, ZNF197, ZNF2, ZNF20,
ZNF200, ZNF202, ZNF205, ZNF211, ZNF212, ZNF213, ZNF215, ZNF217, ZNF22, ZNF221, ZNF222, ZNF223, ZNF224, ZNF225, ZNF226, ZNF227, ZNF23, ZNF230, ZNF232, ZNF233, ZNF234, ZNF235, ZNF239, ZNF24, ZNF248,
ZNF25, ZNF250, ZNF251, ZNF253, ZNF254, ZNF256, ZNF26, ZNF260, ZNF263, ZNF264, ZNF266, ZNF268, ZNF273, ZNF274, ZNF275, ZNF276, ZNF277, ZNF280B, ZNF280D, ZNF281, ZNF282, ZNF283, ZNF284, ZNF286A, ZNF287,
ZNF292, ZNF3, ZNF30, ZNF300, ZNF302, ZNF304, ZNF316, ZNF317, ZNF318, ZNF319, ZNF32, ZNF320, ZNF324, ZNF324B, ZNF326, ZNF329, ZNF331, ZNF333, ZNF334, ZNF335, ZNF337, ZNF33A, ZNF33B, ZNF34, ZNF341,
ZNF343, ZNF345, ZNF346, ZNF35, ZNF350, ZNF354A, ZNF354B, ZNF354C, ZNF358, ZNF362, ZNF366, ZNF367, ZNF37A, ZNF383, ZNF384, ZNF385A, ZNF385B, ZNF394, ZNF395, ZNF396, ZNF397, ZNF398, ZNF407, ZNF408, ZNF41,
ZNF410, ZNF414, ZNF416, ZNF418, ZNF420, ZNF423, ZNF425, ZNF426, ZNF428, ZNF431, ZNF432, ZNF433, ZNF436, ZNF438, ZNF439, ZNF44, ZNF440, ZNF441, ZNF442, ZNF443, ZNF444, ZNF445, ZNF446, ZNF45, ZNF451,
ZNF454, ZNF461, ZNF462, ZNF467, ZNF470, ZNF471, ZNF473, ZNF48, ZNF483, ZNF484, ZNF485, ZNF487, ZNF488, ZNF490, ZNF496, ZNF497, ZNF500, ZNF501, ZNF502, ZNF503, ZNF506, ZNF507, ZNF510, ZNF511, ZNF511-PRAP1,
ZNF512, ZNF512B, ZNF513, ZNF514, ZNF516, ZNF517, ZNF518A, ZNF518B, ZNF521, ZNF524, ZNF527, ZNF528, ZNF529, ZNF530, ZNF532, ZNF536, ZNF540, ZNF543, ZNF546, ZNF547, ZNF548, ZNF549, ZNF550, ZNF551, ZNF552,
ZNF554, ZNF555, ZNF556, ZNF557, ZNF558, ZNF559, ZNF561, ZNF562, ZNF564, ZNF565, ZNF566, ZNF567, ZNF568, ZNF569, ZNF57, ZNF570, ZNF571, ZNF572, ZNF573, ZNF574, ZNF575, ZNF576, ZNF579, ZNF580, ZNF581,
ZNF582, ZNF583, ZNF584, ZNF585A, ZNF585B, ZNF586, ZNF587B, ZNF589, ZNF592, ZNF593, ZNF594, ZNF596, ZNF597, ZNF598, ZNF599, ZNF605, ZNF607, ZNF608, ZNF609, ZNF610, ZNF613, ZNF614, ZNF615, ZNF619, ZNF620,
ZNF621, ZNF622, ZNF623, ZNF624, ZNF625, ZNF625-ZNF20, ZNF627, ZNF629, ZNF638, ZNF639, ZNF644, ZNF646, ZNF652, ZNF653, ZNF654, ZNF655, ZNF660, ZNF662, ZNF664, ZNF665, ZNF667, ZNF668, ZNF669, ZNF671, ZNF672,
ZNF674, ZNF675, ZNF676, ZNF682, ZNF683, ZNF684, ZNF687, ZNF688, ZNF689, ZNF691, ZNF692, ZNF696, ZNF697, ZNF699, ZNF7, ZNF70, ZNF700, ZNF704, ZNF706, ZNF707, ZNF709, ZNF710, ZNF713, ZNF717, ZNF718,
ZNF721, ZNF732, ZNF736, ZNF737, ZNF74, ZNF740, ZNF746, ZNF747, ZNF749, ZNF75A, ZNF75D, ZNF76, ZNF763, ZNF764, ZNF768, ZNF77, ZNF770, ZNF771, ZNF772, ZNF773, ZNF774, ZNF775, ZNF776, ZNF778, ZNF780A,
ZNF780B, ZNF781, ZNF783, ZNF784, ZNF785, ZNF786, ZNF787, ZNF789, ZNF79, ZNF790, ZNF791, ZNF793, ZNF799, ZNF8, ZNF800, ZNF804A, ZNF805, ZNF808, ZNF814, ZNF821, ZNF823, ZNF827, ZNF829, ZNF83, ZNF830,
ZNF831, ZNF837, ZNF839, ZNF84, ZNF843, ZNF844, ZNF846, ZNF852, ZNF853, ZNF860, ZNF862, ZNF865, ZNF875, ZNF878, ZNF879, ZNF880, ZNF891, ZNF91, ZNF92, ZNFX1, ZNG1B, ZNHIT1, ZNHIT2, ZNHIT3, ZNHIT6,
ZNRD2, ZNRF1, ZNRF2, ZNRF3, ZP3, ZPBP, ZPLD1, ZPR1, ZRANB2, ZRANB3, ZRSR2, ZSCAN10, ZSCAN12, ZSCAN16, ZSCAN18, ZSCAN2, ZSCAN20, ZSCAN21, ZSCAN22, ZSCAN23, ZSCAN25, ZSCAN26, ZSCAN29, ZSCAN30, ZSCAN31,
ZSCAN32, ZSCAN5A, ZSWIM2, ZSWIM3, ZSWIM4, ZSWIM6, ZSWIM7, ZSWIM8, ZSWIM9, ZW10, ZWINT, ZXDB, ZXDC, ZYG11B, ZYX, ZZEF1, ZZZ3

Transcription factor: FOXO1 (forkhead box O1)
